Structure: embryonic/larval PNS subperineurial glial cell
Species: Drosophila melanogaster
Database: Alliance of Genome Resources curated wild-type expression
Description: Subperineurial glial cell of the embryonic/larval peripheral nervous system. These cells form a layer around the peripheral nerves, below the layer formed by the perineurial glial cells (Freeman, 2015).
Identifier: FBbt:00051073
Synonyms: larval peripheral nervous system subperineurial glial cell; larval peripheral SPG; larval SPG-based BBB of PNS
Parent terms: is a embryonic/larval lateral glial cell; is a embryonic/larval subperineurial glial cell; is a PNS subperineurial glial cell; is a larval PNS glial cell
Child terms with annotated genes: embryonic/larval carpet glial cell (4)

Genes expressed here (1):
- moody (moody): (third instar larval stage, in situ reporter) PMID:22215808

Further genes annotated to more specific terms (3):
- Gli (Gliotactin)
- path (pathetic)
- spin (spinster)
